Organism: Danio rerio
Source: Alliance of Genome Resources disease annotations
Evidence codes: IEA electronic annotation

Associated genes (45):
- abcb4 (ATP binding cassette subfamily B member 4): implicated via orthology, IEA based on ABCB1 (Hsa)
- akt1 (AKT serine/threonine kinase 1): marker via orthology, IEA based on Akt1 (Rno)
- ankk1 (ankyrin repeat and kinase domain containing 1): implicated via orthology, IEA based on ANKK1 (Hsa)
- apcs (amyloid P component, serum): marker via orthology, IEA based on CRP (Hsa)
- arrb2a (arrestin, beta 2a): marker via orthology, IEA based on ARRB2 (Hsa)
- arrb2b (arrestin, beta 2b): marker via orthology, IEA based on ARRB2 (Hsa)
- avp (arginine vasopressin): marker via orthology, IEA based on AVP (Hsa)
- bdnf (brain derived neurotrophic factor): marker via orthology, IEA based on BDNF (Hsa)
- bmper (BMP binding endothelial regulator): implicated via orthology, IEA based on BMPER (Hsa)
- c3a.1 (complement C3a, tandem duplicate 1): marker via orthology, IEA based on C3 (Hsa)
- c3a.2 (complement C3a, tandem duplicate 2): marker via orthology, IEA based on C3 (Hsa)
- c3a.3 (complement C3a, tandem duplicate 3): marker via orthology, IEA based on C3 (Hsa)
- c3a.4 (complement C3a, tandem duplicate 4): marker via orthology, IEA based on C3 (Hsa)
- c3a.6 (complement C3a, tandem duplicate 6): marker via orthology, IEA based on C3 (Hsa)
- c3b.1 (complement C3b, tandem duplicate 1): marker via orthology, IEA based on C3 (Hsa)
- c3b.2 (complement C3b, tandem duplicate 2): marker via orthology, IEA based on C3 (Hsa)
- c9 (complement C9): implicated via orthology, IEA based on C9 (Hsa)
- comta (catechol-O-methyltransferase a): implicated via orthology, IEA based on COMT (Hsa)
- comtb (catechol-O-methyltransferase b): implicated via orthology, IEA based on COMT (Hsa)
- crp3 (C-reactive protein 3): marker via orthology, IEA based on CRP (Hsa)
- crp4 (C-reactive protein 4): marker via orthology, IEA based on CRP (Hsa)
- crp5 (c-reactive protein, pentraxin-related 5): marker via orthology, IEA based on CRP (Hsa)
- crp6 (C-reactive protein 6): marker via orthology, IEA based on CRP (Hsa)
- crp7 (C-reactive protein 7): marker via orthology, IEA based on CRP (Hsa)
- drd2a (dopamine receptor D2a): implicated via orthology, IEA based on DRD2 (Hsa)
- drd2b (dopamine receptor D2b): implicated via orthology, IEA based on DRD2 (Hsa)
- gal (galanin and GMAP prepropeptide): implicated via orthology, IEA based on GAL (Hsa)
- galr1a (galanin receptor 1a): implicated via orthology, IEA based on GALR1 (Hsa)
- galr1b (galanin receptor 1b): implicated via orthology, IEA based on GALR1 (Hsa)
- grk6 (G protein-coupled receptor kinase 6): marker via orthology, IEA based on GRK6 (Hsa)
- nav3 (neuron navigator 3): implicated via orthology, IEA based on NAV3 (Hsa)
- ngfa (nerve growth factor a (beta polypeptide)): implicated via orthology, IEA based on NGF (Hsa)
- ngfb (nerve growth factor b (beta polypeptide)): implicated via orthology, IEA based on NGF (Hsa)
- npy1r (neuropeptide Y receptor Y1): implicated via orthology, IEA based on NPY1R (Hsa)
- ntsr1 (neurotensin receptor 1 (high affinity)): implicated via orthology, IEA based on NTSR1 (Hsa)
- oprd1a (opioid receptor, delta 1a): implicated via orthology, IEA based on OPRD1 (Hsa)
- oprd1b (opioid receptor, delta 1b): implicated via orthology, IEA based on OPRD1 (Hsa)
- oprk1 (opioid receptor, kappa 1): implicated via orthology, IEA based on OPRK1 (Hsa)
- oprm1 (opioid receptor, mu 1): implicated via orthology, IEA based on OPRM1 (Hsa)
- oxt (oxytocin): marker via orthology, IEA based on AVP (Hsa)
- pdyn (prodynorphin): implicated via orthology, IEA based on PDYN (Hsa)
- pomca (proopiomelanocortin a): marker via orthology, IEA based on POMC (Hsa)
- pomcb (proopiomelanocortin b): marker via orthology, IEA based on POMC (Hsa)
- vegfaa (vascular endothelial growth factor Aa): implicated via orthology, IEA based on VEGFA (Hsa)
- vegfab (vascular endothelial growth factor Ab): implicated via orthology, IEA based on VEGFA (Hsa)

Further genes annotated to more specific terms (84):
baxa, ttc12, mc4r, grin2ab, mapk1, gabbr1a, gad1a, ncam1a, ago2, gria1a, grin2bb, slc6a3, cnr1, cart2, ap2m1b, tph1a, fas, crhbp, mapk3, tph1b, pnocb, gabrb3, adra2a, ache, creb1b,
grm5a, gria3a, gria3b, pnoca, ntrk2b, hcrt, grin2ba, gad1b, atp2b1b, abat, fosab, gabbr1b, ctnnb2, th, gad2, gria1b, aldh2.2, grm2b, grm2a, bcl2a, il6, penkb, ncam1b, ctnnb1, adra1ab,
atp2b1a, zgc:153993, creb1a, grin1a, drd4b, tph2, oprl1, tnfa, nr3c2, htr3a, gria2a, drd4a, chrm2b, chrm2a, aldh2.1, adra1aa, drd1b, nr3c1, fkbp5, gabrg2, kcnj6, ap2m1a, gdnfa, drd4-rs, si:zfos-411a11.2,
ntrk2a, dbi, fosaa, crhb, grm5b, grin2aa, cyp2y3, dlg4b, gdnfb

Disease: opiate dependence
A drug dependence that involves the continued use of opiate drugs despite despite problems related to use of the substance.
Identifier: DOID:2559
Synonyms: Disorder, Opioid-Related; Narcotic Abuse; Narcotic Abuses; Narcotic Addiction; Narcotic Dependence; ODS1
Parent terms: is a Narcotic-Related Disorders; is a drug dependence
Child terms with annotated genes: morphine dependence (40); heroin dependence (85)
